Organism: Homo sapiens
Source: DSigDB
Evidence: ChEMBL activity

Targets (7):
- RUNX1 (RUNX family transcription factor 1): Potency 7051.0 nM; Potency 7911.3 nM
- CYP3A4 (cytochrome P450 family 3 subfamily A member 4): Potency 1000.0 nM
- CBFB (core-binding factor subunit beta): Potency 7051.0 nM; Potency 7911.3 nM
- EHMT2 (euchromatic histone lysine methyltransferase 2): Potency 6309.6 nM
- KDM4A (lysine demethylase 4A): Potency 50118.7 nM
- HSD17B10 (hydroxysteroid 17-beta dehydrogenase 10): Potency 7943.3 nM
- MAPT (microtubule associated protein tau): Potency 12589.3 nM

Compound: Ergocryptine-alpha
